Gene set: resistant to protein aggregation induced paralysis WBPhenotype:0001936
Species: Caenorhabditis elegans
Database: WormEnrichr library Phenotypes WormBase 2018
Set type: genes associated with a phenotype

Genes (23):
agef-1, C10E2.2, C18B12.4, C30F2.2, csn-1, csn-4, csn-5, cul-6, egl-9, etc-1, fbxl-1, fsn-1, K11D2.1, rft-1, rft-2, skr-1, skr-8, skr-9, swan-1, trx-1, ufd-2, vhl-1, Y47D7A.13
